# transcription-dependent tethering of RNA polymerase II gene DNA at nuclear periphery (GO:0000972)

Organism: Saccharomyces cerevisiae
Source: YeastEnrichr library GO Biological Process 2018
Set type: genes annotated to a Gene Ontology biological process

Genes (22):
GLE2, LRP1, MLP2, NUP1, NUP100, NUP116, NUP120, NUP133, NUP145, NUP157, NUP170, NUP2, NUP42, NUP60, NUP84, PUT3, RRP6, SAC3, SCC2, SUS1, THP1, YJR084W
